Organism: Homo sapiens
Source: Harmonizome dataset HPO Gene-Disease Associations
Set type: phenotype
Association: gene-phenotype associations by mapping disease genes to disease phenotypes
Measurement: association by data aggregation

Genes (101):
- ABCA1 (ATP binding cassette subfamily A member 1)
- ACADS (acyl-CoA dehydrogenase short chain)
- ACTA1 (actin alpha 1, skeletal muscle)
- ADA2 (adenosine deaminase 2)
- AGRN (agrin)
- AMER1 (APC membrane recruitment protein 1)
- ANKH (ANKH inorganic pyrophosphate transport regulator)
- ANO5 (anoctamin 5)
- ASAH1 (N-acylsphingosine amidohydrolase 1)
- BAG3 (BAG cochaperone 3)
- BIN1 (bridging integrator 1)
- BMS1 (BMS1 ribosome biogenesis factor)
- CAPN3 (calpain 3)
- CHD7 (chromodomain helicase DNA binding protein 7)
- CHKB (choline kinase beta)
- CHRNB1 (cholinergic receptor nicotinic beta 1 subunit)
- CHRNE (cholinergic receptor nicotinic epsilon subunit)
- CLCF1 (cardiotrophin like cytokine factor 1)
- CLCN7 (Cl-/H+ antiporter 7)
- COL6A1 (collagen type VI alpha 1 chain)
- COL6A2 (collagen type VI alpha 2 chain)
- COL6A3 (collagen type VI alpha 3 chain)
- CRLF1 (cytokine receptor like factor 1)
- DCTN1 (dynactin subunit 1)
- DES (desmin)
- DMPK (DM1 protein kinase)
- DNA2 (DNA replication helicase/nuclease 2)
- DNM2 (dynamin 2)
- DOK7 (docking protein 7)
- DPM2 (dolichyl-phosphate mannosyltransferase subunit 2, regulatory)
- EYA1 (EYA transcriptional coactivator and phosphatase 1)
- FKRP (fukutin related protein)
- GAN (gigaxonin)
- GFPT1 (glutamine--fructose-6-phosphate transaminase 1)
- GJA1 (gap junction protein alpha 1)
- GJC2 (gap junction protein gamma 2)
- GMPPB (GDP-mannose pyrophosphorylase B)
- HOXB1 (homeobox B1)
- LARGE1 (LARGE xylosyl- and glucuronyltransferase 1)
- LRP4 (LDL receptor related protein 4)
- LRP5 (LDL receptor related protein 5)
- MEGF10 (multiple EGF like domains 10)
- MGME1 (mitochondrial genome maintenance exonuclease 1)
- MTM1 (myotubularin 1)
- MTMR2 (myotubularin related protein 2)
- MTRFR (mitochondrial translation release factor in rescue)
- MUSK (muscle associated receptor tyrosine kinase)
- MYH7 (myosin heavy chain 7)
- NEB (nebulin)
- NF2 (NF2, moesin-ezrin-radixin like (MERLIN) tumor suppressor)
- NOD2 (nucleotide binding oligomerization domain containing 2)
- PABPN1 (poly(A) binding protein nuclear 1)
- PEX1 (peroxisomal biogenesis factor 1)
- PEX10 (peroxisomal biogenesis factor 10)
- PEX11B (peroxisomal biogenesis factor 11 beta)
- PEX12 (peroxisomal biogenesis factor 12)
- PEX13 (peroxisomal biogenesis factor 13)
- PEX14 (peroxisomal biogenesis factor 14)
- PEX16 (peroxisomal biogenesis factor 16)
- PEX19 (peroxisomal biogenesis factor 19)
- PEX2 (peroxisomal biogenesis factor 2)
- PEX26 (peroxisomal biogenesis factor 26)
- PEX3 (peroxisomal biogenesis factor 3)
- PEX5 (peroxisomal biogenesis factor 5)
- PEX6 (peroxisomal biogenesis factor 6)
- POLG (DNA polymerase gamma, catalytic subunit)
- POLG2 (DNA polymerase gamma 2, accessory subunit)
- POMT1 (protein O-mannosyltransferase 1)
- POMT2 (protein O-mannosyltransferase 2)
- PTDSS1 (phosphatidylserine synthase 1)
- RAPSN (receptor associated protein of the synapse)
- RYR1 (ryanodine receptor 1)
- SALL4 (spalt like transcription factor 4)
- SELENON (selenoprotein N)
- SEMA3E (semaphorin 3E)
- SH3TC2 (SH3 domain and tetratricopeptide repeats 2)
- SIX1 (SIX homeobox 1)
- SIX5 (SIX homeobox 5)
- SLC12A6 (solute carrier family 12 member 6)
- SLC25A4 (solute carrier family 25 member 4)
- SLC52A2 (solute carrier family 52 member 2)
- SLC52A3 (solute carrier family 52 member 3)
- SLC6A8 (solute carrier family 6 member 8)
- SMCHD1 (structural maintenance of chromosomes flexible hinge domain containing 1)
- SOST (sclerostin)
- SPEG (striated muscle enriched protein kinase)
- STAC3 (SH3 and cysteine rich domain 3)
- SUCLA2 (succinate-CoA ligase ADP-forming subunit beta)
- TAFAZZIN (tafazzin, phospholipid-lysophospholipid transacylase)
- TCIRG1 (T cell immune regulator 1, ATPase H+ transporting V0 subunit a3)
- TGFB1 (transforming growth factor beta 1)
- TK2 (thymidine kinase 2)
- TPM2 (tropomyosin 2)
- TPM3 (tropomyosin 3)
- TRIM32 (tripartite motif containing 32)
- TRPV4 (transient receptor potential cation channel subfamily V member 4)
- TTN (titin)
- TUBB3 (tubulin beta 3 class III)
- UBA1 (ubiquitin like modifier activating enzyme 1)
- VCP (valosin containing protein)
- ZC4H2 (zinc finger C4H2-type containing)

Set: abnormality of the seventh cranial nerve
Abnormality of the seventh cranial nerve sometimes also referred to as the facial nerve. (Human Phenotype Ontology, HP_0010827)
Link: http://compbio.charite.de/hpoweb/showterm?id=HP:0010827
